positive regulation of interleukin-2 production
Mus musculus, Gene Ontology annotations

Any process that activates or increases the frequency, rate, or extent of interleukin-2 production.

Identifier: GO:0032743
Synonyms: positive regulation of IL-2 production; up regulation of interleukin-2 production; up-regulation of interleukin-2 production; upregulation of interleukin-2 production
Parent terms: is a positive regulation of cytokine production; is a regulation of interleukin-2 production
Regulates: positively regulates interleukin-2 production
Aspect: biological process
Evidence codes: IDA direct assay; IEA electronic annotation; IGI genetic interaction; IMP mutant phenotype; ISO sequence orthology; ISS sequence or structural similarity

Genes annotated directly (28):
- Abl1 (Abl proto-oncogene 1, non-receptor tyrosine kinase): acts upstream of or within, IGI with Abl2 (occurs in T cell; positively regulates interleukin-2 production) PMID:18025176 | involved in, IEA
- Abl2 (ABL proto-oncogene 2, non-receptor tyrosine kinase): acts upstream of or within, IGI with Abl1 (occurs in T cell) PMID:18025176 | involved in, IEA
- Anxa1 (annexin A1): involved in, ISS; IEA; ISO
- Btnl2 (butyrophilin-like 2): acts upstream of or within, IMP PMID:16751379
- Card11 (caspase recruitment domain family, member 11): acts upstream of or within, IMP (positively regulates interleukin-2 production) PMID:12867038 | involved in, IEA; ISO
- Carmil2 (capping protein regulator and myosin 1 linker 2): acts upstream of or within, IMP PMID:24097820
- Ccr2 (C-C motif chemokine receptor 2): involved in, IMP PMID:14662900
- Cd1d1 (CD1d1 antigen): acts upstream of or within, IDA PMID:10201995; IDA PMID:11754812; IDA PMID:14557411; IDA PMID:7538697 | involved in, IEA
- Cd276 (CD276 antigen): acts upstream of or within, IMP PMID:16751379
- Cd28 (CD28 antigen): acts upstream of or within, IMP (positively regulates interleukin-2 production) PMID:7688139 | involved in, ISS; IEA; ISO
- Cd3e (CD3 antigen, epsilon polypeptide): acts upstream of or within, IDA PMID:12874832
- Cd83 (CD83 antigen): acts upstream of or within, IMP (positively regulates interleukin-2 production) PMID:15322158
- Clec7a (C-type lectin domain family 7, member a): involved in, IMP (occurs in dendritic cell; part of cell activation; part of response to yeast) PMID:19136564; IEA; ISO
- Glmn (glomulin, FKBP associated protein): acts upstream of or within, ISO | involved in, ISS; ISO
- Il1a (interleukin 1 alpha): acts upstream of, ISO | involved in, IEA; ISO
- Irf4 (interferon regulatory factor 4): involved in, ISS; IEA; ISO
- Plcg2 (phospholipase C, gamma 2): involved in, IMP (occurs in dendritic cell; part of cell activation; part of cellular response to lectin) PMID:19136564
- Prkcq (protein kinase C, theta): acts upstream of or within, IMP (positively regulates interleukin-2 production) PMID:12867038
- Prkd2 (protein kinase D2): involved in, IMP PMID:20819079
- Ptprc (protein tyrosine phosphatase receptor type C): involved in, IGI with Src (occurs in T cell) PMID:15661907
- Ripk2 (receptor (TNFRSF)-interacting serine-threonine kinase 2): acts upstream of or within, IMP (positively regulates interleukin-2 production) PMID:11894098
- Runx1 (runt related transcription factor 1): involved in, IMP PMID:17377532; ISO
- Sash3 (SAM and SH3 domain containing 3): acts upstream of or within, IMP (positively regulates interleukin-2 production) PMID:16227612
- Stat5a (signal transducer and activator of transcription 5A): acts upstream of or within, IGI with Stat5b (positively regulates interleukin-2 production) PMID:10072077 | involved in, IEA
- Stat5b (signal transducer and activator of transcription 5B): acts upstream of or within, IGI with Stat5a (positively regulates interleukin-2 production) PMID:10072077 | involved in, IEA
- Stoml2 (stomatin (Epb7.2)-like 2): involved in, IMP PMID:23028053
- Tnfsf4 (tumor necrosis factor (ligand) superfamily, member 4): involved in, ISO; IEA
- Vtcn1 (V-set domain containing T cell activation inhibitor 1): acts upstream of or within, IMP PMID:16751379

Genes annotated directly: involved in, IEA; ISO (6):
Map3k7, Il1b, Traf2, Traf6, Sptbn1, Malt1

Genes annotated directly: involved in, ISO (7):
- Defb25 (defensin beta 25)
- Fcer1g (Fc receptor, IgE, high affinity I, gamma polypeptide)
- Pde4b (phosphodiesterase 4B, cAMP specific)
- Pde4d (phosphodiesterase 4D, cAMP specific)
- Pnp (purine-nucleoside phosphorylase)
- Pnp2 (purine-nucleoside phosphorylase 2)
- Rps3 (ribosomal protein S3)
